Relations of Homo sapiens CDC40 in MSigDB transcription factor motif sets, through Pathway Commons

CDC40 has its expression controlled by MAZ; PAX5; SP1.